# immune complex formation

Organism: Mus musculus
Source: Gene Ontology annotations
Aspect: biological process
Evidence codes: IMP mutant phenotype

The process that gives rise to an immune complex. Immune complexes are clusters of antibodies bound to antigen, to which complement may also be fixed, and which may precipitate or remain in solution. Examples are the clumping of cells such as bacteria or red blood cells in the presence of an antibody, precipitation of a toxin after an antibody binds to it, and clumping of viral particles as a result of antibody binding to the virus.

Genes annotated directly (1):
- Trex1 (three prime repair exonuclease 1): acts upstream of or within, IMP PMID:25848017

Identifier: GO:0097281
Synonyms: antibody-mediated agglutination
Parent terms: is a immunoglobulin mediated immune response
